Organism: Homo sapiens
Source: ChEA3 tissue library, all tissues
Content: genes co-expressed with the factor in samples of this tissue

Co-expressed genes (300):
TAPBP, YTHDC1, RP1-164F3.8, RPL5P26, AL928654.7, FGFBP2, TM7SF3, RP11-89K11.1, RP4-791C19.1, IL17A, TRBV30, NACAP5, AC009120.8, IL26, POLQ, IL22, HCST, TNFSF8, AC093107.7, WBP1L, DDX59, THAP9, RPS23P2, BYSL, TIMM8AP1,
RPL7AP31, TRAV3, ACADSB, IL17F, RP11-465N4.2, PLEKHA3P1, RPL31P63, TRAF6, CARD16, AC079834.1, ADAM3A, TADA3, IL18RAP, ARSG, ZDHHC23, CTC-479C5.12, EEF1A1P31, CTD-2336H13.1, FCGR3A, RP11-570G20.1, SNX29P2, IKBKB, VDAC1P5, RPL5P34, CCN6,
FAM9B, ZNF559, MTHFSD, RP11-613H2.2, RP11-762H8.2, BCAS2, TRDC, FASTKD2, RPS20P10, CHRM5, DEGS2, RP11-402J6.3, PI4KA, RPL23, CH507-9B2.9, TRAPPC3, NRF1, ADAR, RPL36AP21, CLDN15, VDAC1P7, TBC1D3L, CCDC74BP1, NAT1, U40455.1,
TMEM200B, CRACR2A, EEF1A1P3, SLC25A46, CKLF, CTSC, RP1-278E11.3, ZBP1, DESI2, FAAP24, NACA, AC069542.1, MAP3K14, MED14, SNX14, PPP1R18, ANLN, RFX2, APBA3, S1PR1, RP11-234N17.1, LBR, LASP1, WDR33, CTC-455F18.3,
SLC16A7, MDC1, RP11-720N19.1, NLRC3, ALKBH7, CD6, BTG1, MTMR8, SEC24D, POLDIP3, ARHGAP30, TUBE1, BATF3, MYOF, STK17A, ARHGAP27, RP11-64C12.3, CD247, CEP55, PRSS23, PRF1, DNAJC17, CTD-2290P7.1, DOK2, PLA2G6,
TANGO2, MAP2K1, GBP5, ZNF384, IL2RB, CDIPT, MYH9, EFHD2, RNF213, DBIL5P2, DMC1, RP5-836E8.1, ALOX12P2, TRIM60P18, MTCO1P2, THAP2, ALDOAP1, RPL15P3, MIER2, VDAC2P1, NOTCH2, UBE2G2, SELENOI, AGBL4, KCNN1,
JAK3, ETS1, UBE2D3P2, AHNAK, PLEKHA2, ATM, NT5E, NF1P10, ABHD17A, WDR83, PIDD1, C12orf60, RP11-598P20.5, HERC6, SACK1C, SLC24A4, RP11-163E9.2, TLN1, ZNF514, MED15, FUNDC2, MTCL2, CXCR5, SERPINA9, NUP153,
CD44, MRPL57, LSM12P1, RAC2, UHMK1, RBM12, EPRS1, TUBAP4, VDAC1P11, RP11-651P23.4, C1GALT1C1, ACTN4, PRKCH, SPCS2P1, LYAR, FLNA, ZNF175, CRIM1, IRAG2, DCP1A, CDC25B, GZMB, ERBIN, XXYAC-YRM2136_A.2, FRYL,
ITGB1, TMEM243, ANKRD13A, CDC42SE1, SUN2, IL7R, RP11-159F24.2, KCTD20, CCNY, DSTNP2, CAPN2, INSYN2B, PXN, STK4, CTD-2583A14.9, RPL23AP65, IFNAR1, S1PR5, PTPRC, LOXL2, ENSA, IQGAP1, ZNF426, TRAM2, FRMD6,
SKAP1, UBE4B, NEK7, CCDC28A, RPA2P3, RAD9A, GVINP1, RP9, DVL3, SEPTIN1, MSN, RNF169, TPX2, AKNA, TRIM73, RP11-73E6.2, ELL3, RPL7L1P10, CD2BP2, UNC50, CD22, UTP18, MBNL1, P3H2, ANXA2P1,
SPMIP11, JAK1, PREX1, BCL9L, ZNF257, WDR1, TRAPPC10, MAPRE1, GPR137B, OXNAD1, RALY, UXS1, PRKDC, TRANK1, EXOSC3P1, VAMP7, RBL2, EXT1, MAP3K3, GFM1, MAP3K8, TASOR2, KCTD10, RACGAP1, PHF12,
ACTR2, SNX15, RP11-463D19.2, PAPLN, STK38, UAP1, EDEM3, E2F3P1, ARHGEF1, MX2, AKAP13, RBMX2, VDAC1, GALNT10, POM121C, TRIO, RILPL2, PPP1CA, ATP8B2, ACTN1, SHCBP1, CCDC82, RASA3, PRPF8, ARHGAP11A

Transcription factor: MYBL1 (MYB proto-oncogene like 1)
